# negative regulation of lymphocyte apoptotic process

Organism: Homo sapiens
Source: Harmonizome dataset GO Biological Process Annotations 2023
Set type: biological process
Association: gene-biological process associations from curated gene annotations
Measurement: association by literature curation

Any process that stops, prevents, or reduces the frequency, rate or extent of lymphocyte death by apoptotic process. (Gene Ontology, GO_0070229)

Genes (10):
AURKB BCL6 CCL5 FOXP1 IL2 IRS2 NOC2L ORMDL3 PIP PRKCQ

Link: http://amigo.geneontology.org/amigo/term/GO_0070229
